Organism: Aspergillus nidulans FGSC A4
Source: Gene Ontology annotations
Aspect: molecular function
Evidence codes: IBA biological aspect of ancestor

Genes annotated directly (2):
- ANIA_00137: enables, IBA
- phoC (putative cyclin dependent kinase inhibitor Pho81): enables, IBA

GO term: glycerophosphocholine phosphodiesterase activity
Catalysis of the reaction: H2O + L-1-glycero-3-phosphocholine = glycerol-3-phosphate + choline.
Identifier: GO:0047389
Parent terms: is a phosphoric diester hydrolase activity
